Transcription factor: ZNF705G (zinc finger protein 705G)
Species: Homo sapiens
Database: ChEA3 tissue library, retina
Content: genes co-expressed with the factor in samples of this tissue

Co-expressed genes (300):
FLT1, RPS10P21, DEPP1, CHST9, ZNF470, RGS1, ALDH2, PAH, SPARCL1, RBMY2CP, RBMY2DP, MOXD2P, PAPPA2, RP11-296C13.1, RP11-111A24.2, GOT1L1, PODXL, CCDC148, SLC2A3, MNDA, FLACC1, IGHV1OR21-1, TLCD2, CSF2RB, FGF1,
CDH22, WNT8B, KCNJ2, F8, MCF2L2, GALNT15, METTL25, LRRC4C, HOPX, NCF1C, CLDN5, SBSPON, CHURC1, LTF, NOX3, DNAI4, HLA-DMB, FRMPD2B, RASGRP1, HLA-DRB1, TAC3, HLA-DPB1, CLIC5, LY86, FCGR3A,
CD53, CH25H, MSR1, VWF, BCL6B, EVA1C, HABP2, OR52B3P, SLAMF9, NIM1K, PPP2R2B, GAGE12E, NPVF, SLC7A14, TCEANC, MTND1P27, OR11H4, NEGR1, IL23R, SPRY1, EFCAB6, NAPG, UEVLD, PECAM1, MRO,
DNAH9, IGHV3-66, WDR31, ALDH1A2, CYBB, TPPP2, IFIT1, WDR49, RP11-554L12.2, ALOX5AP, ELMO1, IRAG2, GPR155, ZNF725P, CLEC5A, LAPTM5, RP11-81H14.4, FGR, RP11-812E19.14, ARSG, IFI27, CCDC91, HNRNPRP2, CES5A, OR4P4,
OR5AC4P, HCK, LCP2, OR6N2, FCER1G, RP4-552O12.1, BPIFA1, MTCYBP27, CD99P1, RP11-1081L13.5, OR11J5P, TAS1R2, ACAP1, LYZ, NXPE1, LCN8, OTOGL, MTND6P1, MTND2P20, DNAAF4, A2M, HYDIN, KIR2DL4, SNRPGP20, OR1E3,
WDR93, ELMO2P1, RAB9AP5, OR10H4, SIGLEC29P, MTND5P10, RP11-40H19.1, PEX12P1, POFUT3, OR4A3P, SPP1, CLEC12A, RP11-1217F2.18, LY75, WARS2P1, MDH1B, MTND4P1, DEFB119, MATN1, RBKS, ADGRF5, MS4A14, CDKL5, ZFP36, DEFB125,
ABCB1, LPA, ITM2A, RBMY2AP, AC018717.2, OR52J3, LMO2, MTCO2P5, CDH5, MTND4P4, C1orf141, HTR4, ARHGEF15, FPR3, CYP2J2, GMFG, PRY, OR10J3, MTCYBP29, FYB1, RP11-702C7.2, CXCL9, JAML, MX1, PLEK,
WFDC10A, C2CD2L, IL10RA, BCO2, MTND1P28, RGPD3, SLC4A1AP, THUMPD1P1, FUT3, DRC5, MTND3P22, GIMAP4, IGF1, LRTOMT, PRY2, MTCYBP13, ANKRD26P3, CEP112, TRBV12-5, IGHV3OR16-12, MTATP6P7, OR9L1P, DEFA5, ZNF578, TNR,
DEFB132, CD3E, GIMAP8, OR2T5, ANKRD42, LILRB3, RP11-597K23.1, SLC26A5, AC073464.4, CTD-2325K12.1, RP11-12D5.2, FGGY, MTND1P2, TTTY25P, RP11-341G5.2, CDKL3, MTND2P16, CYP2C58P, PABPC1P13, RP4-576H24.2, VSIG1, RP11-31A23.1, GLDN, RP11-809H16.3, ERN1,
ZC3H6, VN1R78P, MTATP6P9, HNRNPA1P24, AVPR1A, RP11-550C4.4, OR5AN2P, OFD1P6Y, MTND2P32, MYL6P5, C8B, MTND4P20, CD93, RP3-522P13.2, FAAH2, TRAF3IP3, SGPP2, OR10K1, RP11-25L5.2, GABRG3, HCLS1, TOMM22P4, TTC39B, UBTFL1, IGSF1,
EGF, CFAP61, STSP1, TCHHL1, USP17L24, USP17L25, USP17L26, MTND4LP5, GLULP4, ACYP2, RP11-339A11.1, MTCYBP17, FCGBP, RPS3AP23, ABCA13, SCD5, MS4A18, ARHGAP26, CSMD1, RP11-480G7.3, RP11-109M19.4, MTCO3P1, NELL1, RRH, AC009491.1,
OR2T27, RP11-78H18.2, AC069542.1, IQCK, AC008565.1, TEX9, MTND4P35, IGLJ3, RP11-521F1.1, PRDM5, NR5A2, VN1R32P, PDE8B, AC009541.1, OR4D8P, IGHV4-28, CD74, LEP, OR4C10P, DGAT2L6, RP11-114N19.5, ZNF583, GABRA4, RP11-1217F2.9, RYR2
